# Smith-McCort dysplasia 1

Organism: Homo sapiens
Source: Alliance of Genome Resources disease annotations
Evidence codes: IAGP association of genotype and phenotype

A Smith-McCort dysplasia that is characterized by short limbs and a short trunk with a barrel-shaped chest and has material basis in homozygous or compound heterozygous mutation in the DYM gene (607461) on chromosome 18q21.

Associated genes (1):
- DYM (dymeclin): implicated, IAGP

Identifier: DOID:0081270
Synonyms: SMC1
Parent terms: is a Smith-McCort dysplasia
